# Cavernous Malformations of CNS and Retina

Organism: Rattus norvegicus
Source: Rat Genome Database disease ontology annotations
Evidence codes: ISO sequence orthology

Genes annotated directly (1):
- Krit1 (KRIT1, ankyrin repeat containing): ISO from ClinVar

Identifier: DOID:9008078
Parent terms: is a Central Nervous System Vascular Malformations
